abnormality of the myocardium
Homo sapiens, Harmonizome dataset GWASdb SNP-Phenotype Associations

Link: http://jjwanglab.org/gwasdb/gwasdb2/gwasdb2/go_trait/HP:0001637
Set type: phenotype
Association: gene-phenotype associations by manual GWAS curation
Measurement: genetic association by data aggregation from genome-wide association and other genetic association studies

Genes (221):
MYH6, ITPRID2, LOC100506901, KIAA1755, IPMK, CSMD1, UTRN, CD46, CCDC141, MAOA, MACROD2, FAM133A, IFIT1B, STK36, SLC1A2, HTT-AS, SYT10, IL12B, FBXL17, DOCK9, COL28A1, FADS1, PTPN14, NPAS3, ESRRG,
UCK2, LINGO2, SCML4, CTNNA3, NTRK3, CFTR, KYNU, TNFRSF11B, CYTH1, PRKAR2B, MYO5B, CACNB4, ULK4, DMD, CHN1, CAMK2D, FGF13, GALNT13, TOPAZ1, EYS, OSTM1, SHC4, UBLCP1, UGT3A2, CAMK4,
KIF26B, TBC1D2B, NIPBL, FBXW11, POU2F1, FBXO38, ATRNL1, AKAP13, PAPSS1, HSPB7, CHRM2, NKX2-5, BAG3, CEP85L, ZBTB17, FNDC3B, RFX4, CPNE8, COL17A1, HCG22, TNNT2, TFPI, RUNX1, RBFOX1, FAM149B1,
ADD2, PDE11A, DHX16, RAF1, FGF1, CPNE5, NTM, TMEM135, PADI3, RPS6KA1, SLC35F1, ACTN4, ATP6V1C2, CNTN5, GIGYF1, KCNMA1, LNPK, NUGGC, CLCNKA, NRG1, PHF11, LOC100507053, OSBP2, DCP1A, SERPINI1,
BCL2, SMAD3, DAB2IP, DLGAP1, TMEM132D, FABP7, CA10, EFNA5, ARRB1, PRKG1, MAPK1, ZNF385D, ST8SIA2, DOCK4, ITPR2, MAGI1, CHD6, CMYA5, KIAA1549L, PIEZO2, CTNNA2, ELAVL2, TP73, WDR86, LGALS4,
CNPY3, LDAH, RASGRF1, ARHGEF3, NCEH1, TK1, PTK2, MAP2, MYH11, VWC2L, ANKRD33B, MBD5, CDH4, ZFPM2, CACNA1C, PARP12, VWA3B, GALNT17, EBF1, SLC38A8, RALYL, TENM4, P2RX7, HS3ST4, MCPH1,
LAMA1, KLHL21, MTPN, GABRR1, SEC31B, KLHL1, TCF21, ALK, TGFB2, TMEM87B, ITGA1, NCOA1, MAP3K5, CACNB2, PPP2R2B, ITGA9, SERPINB11, HSD17B12, CYFIP2, RAB40C, EML6, ACTA2, SGCZ, ALG9, TCF7L1,
NKAIN2, PIGQ, SSUH2, LAMB1, PPM1H, FAS, TMEM232, RNLS, ANTXR1, ZNF516, TNFRSF10D, CLMN, AGPAT5, CPQ, NCALD, TRIM67, OPCML, DLG2, GRM5, VAV3, ACYP2, TRPM5, FAXC, PIP5K1B, SULT2A1,
IDE, ATP1A2, SDHA, SPEG, ADORA3, LOC100507462, SPEN-AS1, CRYAB, CENPO, SIPA1L1, TAFA2, SCN10A, NACA, PRPF3, NCKIPSD, IP6K2, MMS19, MSI1, PPP4C, NAE1, SLC25A20
